Transcription factor: ZBTB10 (zinc finger and BTB domain containing 10)
Species: Homo sapiens
Database: ChEA3 tissue library, other lower GI
Content: genes co-expressed with the factor in samples of this tissue

Co-expressed genes (300):
UBN2 USP47 ELK4 CAPZA2 RORA KCNG3 CEP44 SESTD1 RUFY3 RC3H2 PIK3R1 NUFIP2 UBE2W TC2N KANSL1L MOB1B HIPK3 SLK KLF8 HELZ NAA50 RASA2 APPBP2 SHC4 NAALAD2
SERINC5 RP11-474D14.2 MAP4K3 ARRDC3 CTNNAL1 SLC44A1 PRTG MTCYBP14 ATL3 DDI2 SINHCAF KATNBL1 IKZF5 EFCAB13 OGA SLC33A1 TAS2R20 CHORDC1 RP1-224A6.8 VEZT MTMR7 DDX6 ZBTB1 NCOA3 LARP4
PPM1B VNN3P SCAF11 PAQR3 RUFY2 ZFYVE16 CCDC117 RANBP6 USP9YP21 CAPRIN1 AASS CLK4 TMEM165 LONRF1 WDR35 ATP2C1 ARPP19 SYT14 N4BP2L2 ZNF37BP DYNLT3 KRR1P1 TDRD6 RANBP3L RAB21
ZNF248 ZNF217 LEPR RNF180 PAN3 CCNT2 B3GNT2 FCF1P8 GNAI1 KLHL9 RSPRY1 TBCK KTN1 CTD-2062A1.2 ZFP28 CHIC1 TRIM33 GPCPD1 RANBP2 RNF217 INPP4B MET GCSAML ZNF841 ZNF441
NSD3 DHX15 TBC1D15 POLI CLK1 SLC38A2 GNPTAB CBR4 DMTF1 CTC-493P15.2 SNX14 AACSP1 IL6ST TRAK2 TRIM23 FNTA MYSM1 CDH12P2 ZNF107 DPY19L1P1 SAMD3 PDE6C ANGEL2 ASB4 FCHO2
PTPN12 MAP3K2 MINDY3 TUBE1 EPS15 RP11-537E18.1 TP53INP1 DELEC1 NT5C2 KATNAL1 EFCAB7 RP11-64D22.1 PCDHB12 SFPQ GPBP1 WDR5B AMD1 BTBD3 GMFB PCMTD1 NAPG SMC6 GABRP GGNBP1 AKAP19
HMGCR EIF4E3 PHC3 IBTK EXOC8 PLEKHA1 SMC5 RXFP1 RP11-437B10.1 ZNF443 RP5-1049G16.4 TAS2R14 MSANTD2 ALG10B TEX35 RP11-192M23.1 BCLAF1 CACUL1 AGO4 PCMTD2 PIGN SLC2A3P2 CTD-2331H12.5 ADAM10 TRNT1
CERT1 MFN1 RBL2 SLC35A5 HSDL1 ZNF655 PPP2R5E ADGRL4 NUP58 RP11-632K20.7 ZNF782 APPL1 AL596220.1 UBA6 DPY19L2P1 WHAMMP2 PURB GAREM1 PTAR1 RRM2P3 STAM2 CALCRL C9orf72 ERI1 ETAA1
UHMK1 ZNF75D SPATA31G1 NAPB MAPK6 TCAIM KLRC1 PNPLA8 GOLT1B PP2D1 NFAT5 PIK3CA TASOR ZFAND6 C10orf88 REST CMTM6 LRRC70 IL1R1 MIER1 SPCS3 RAPH1 ZDHHC13 PRKAR1A ZNF680
WDR19 ETNK1 IVNS1ABP PIGA KLHL28 FAM199X CCNT1 RP11-526D8.11 SIRT1 ZNF624 FHIP2A TRIQK PERP CHD1 ZBED8 TXNIP SNTB2 RP11-536L3.4 CDC42 CATSPERE BTBD10 CEP95 BRAF HACE1 ANKRD10
HSPE1P26 GTF2H2C_2 MFAP3L PLCL1 ZNF654 EMC2 CEP85L TM4SF18 TAF1B SOCS4 YOD1 ZNF253 TRAM1 KLHL2 AP1G1 ZNF709 JMY TIGD7 HOOK3 CDC7 ZFAND5 LYSMD3 RP4-800G7.3 BTBD8 RNF19A
AGPAT5 TRMT13 GNPDA2 ALG6 DNAJB14 DNM1L RBBP8 ZKSCAN1 USP45 MIOS ZPBP2 BROX ZNF37A ALG13 ZBTB44 ITCH SPAG9 PAWR AC007000.10 TRMT5 FBXL3 BIRC2 ZNF33A ID4 RBAK
